B.pp
Caenorhabditis elegans, WormBase anatomy annotations

post-embryonic cell of pedigree B.pp

Identifier: WBbt:0007073
Parent terms: is a post-embryonic cell

Genes expressed here (2):
- lin-17 (Frizzled-4): WBPaper00002543
- lin-29 (C2H2-type domain-containing protein;Zinc finger transcription factor lin-29): WBPaper00003403
